Organism: Mus musculus
Source: MSigDB 2026.2.Mm, GO biological process

Members (6):
Alox5, Alox5ap, Camp, Ephx2, Fads2, Serpine1

Set: GOBP_ARACHIDONATE_METABOLITE_PRODUCTION_INVOLVED_IN_INFLAMMATORY_RESPONSE
arachidonate metabolite production involved in inflammatory response
Exact source: GO:0002538
